Enterobacteria phage ZJ/2: curated Gene Ontology annotations
Source: UniProt-GOA
Evidence codes: ISS sequence or structural similarity

host cell membrane (cellular component, GO:0033644)
- VIII (Capsid protein G8P): located in, ISS
